GO term: regulation of developmental growth
Species: Homo sapiens
Database: Gene Ontology annotations
Description: Any process that modulates the frequency, rate or extent of developmental growth.
Identifier: GO:0048638
Parent terms: is a regulation of growth; is a regulation of developmental process
Regulates: regulates developmental growth
Child terms with annotated genes: regulation of synaptic assembly at neuromuscular junction (7); regulation of axon extension (67); regulation of multicellular organism growth (23); regulation of skeletal muscle tissue regeneration (10); regulation of organ growth (70); regulation of skeletal muscle tissue growth (5); positive regulation of developmental growth (126); negative regulation of developmental growth (68); regulation of collateral sprouting (12); regulation of sprouting of injured axon (2); regulation of unidimensional cell growth (1); regulation of branch elongation involved in ureteric bud branching (2); regulation of chondrocyte hypertrophy (1); regulation of dendrite extension (24); regulation of trophectodermal cell proliferation (1); regulation of epithelium regeneration (3); regulation of cardiac muscle tissue regeneration (4); regulation of antral ovarian follicle growth (1)
Aspect: biological process
Evidence codes: IEA electronic annotation; IMP mutant phenotype

Genes annotated directly (1):
- NIPBL (NIPBL cohesin loading factor): involved in, IMP PMID:19242925; IEA

Further genes annotated to more specific terms (226):
SEMA6C, CDKL5, SIX4, ABL1, FOXP1, MIR29B1, TBX5, SEMA3A, TRPC5, PLAA, LIN7B, ULK2, GNAS, RNF157, MACF1, CPNE9, CTDP1, RASAL1, CPNE5, APP, RBP4, ZP3, MIR204, TOMM70, FGFR3,
MIR873, BASP1, TGFBR3, MIR222, CDKN1B, EPHA7, OSTN, IGF2, PIM1, MIR1-1, EZR, TWF2, SIN3A, CCNB1, LATS2, NOG, SOD1, ACTN3, SEMA6D, NOTCH1, TBX2, PUM2, PPARA, BMPR1A, DIP2B,
P2RX5, LEP, KCNK2, CFL1, SEMA5A, SYT4, GDF15, MAP2, BMP10, CACNG7, MIR19A, VEGFA, EPPK1, CTTN, GOLGA4, MEGF8, GHRH, TRIM46, SEMA7A, INSR, NRCAM, PTCH1, SLIT1, PTPRS, FGFR2,
ERBB4, PLXNA4, CAPN3, MT3, MAPK1, TRPV2, YAP1, WWC1, SEMA4D, NEDD4L, RTN4, SMAD7, TP73, MIR25, SHTN1, ITSN2, BDNF, SH3PXD2B, DSCAM, GH1, NRP1, CPNE8, RBPJ, PAK1, PPIB,
MAG, APOE, SPAAR, WWC2, AGRN, VIM, SEMA3G, MAP1B, RGS2, CXCL12, ZFYVE27, NTN1, DUSP10, PROX1, GLI1, WWC3, MIR19B1, SMURF1, RIMS2, MIR509-1, MBD5, CD36, ZFPM2, RGS4, EDN1,
CDKL3, ULK1, G6PD, IGF1, PRKN, PLS1, VIL1, WT1, GSK3A, RUFY3, MSTN, FTO, SYT3, AKAP6, NACA, ISLR2, POU4F2, DUSP6, MFSD2A, ADNP, MIR590, PLXNA3, GHR, PTEN, MIR548C,
STAT5B, PAFAH1B1, MIR200B, L1CAM, SLC23A2, KIAA0319, ACACB, SOX15, SMO, RUNX1, BBS2, LIN7C, MYCBP2, LATS1, GHRHR, SYT17, NRG1, CDKN1A, SLC6A4, MAP3K13, CLASP2, CDK1, RGMA, YY1, AGR2,
MUL1, GHSR, CDH2, MIR17HG, RAB21, TBX20, VGLL4, ISLR, SYT2, ANAPC2, DISC1, BMPR2, PLCB1, MIR199A1, JUP, ARHGAP4, MAPT, SIX1, CDH1, MIR199B, CPNE6, OLFM1, ADCY10, FGF13, GSK3B,
SPP1, UNC13A, SYT1, TGFBR1, LIN7A, RTN4R, FGF2, LIMK1, PDZD11, DNM2, MEF2C, MUSK, RNF6, MIR208A, MYOZ1, RIMS1, PPARD, GHRL, GDI1, DCC, BCL11A, DLL1, CAV3, EFNA5, STAT5A,
ABHD17A
